microRNA set: serine racemase activity (GO:0030378)
Species: Mus musculus
Database: miEAA, GO Annotations indirect mature

microRNAs (2):
mmu-miR-124-3p, mmu-miR-140-5p
